Organism: Schizosaccharomyces pombe
Source: PomBase single-locus phenotype annotations

Genes whose perturbation gives this phenotype (1):
- pka1 (cAMP-dependent protein kinase catalytic subunit Pka1): pka1delta (deletion, Enzyme assay data) PMID:9245826

Phenotype: decreased alpha,alpha-trehalase activity during cellular response to nutrient
A molecular function phenotype in which the observed rate of alpha,alpha-trehalase activity is lower than normal during a cellular response to nutrient.
Identifier: FYPO:0003285
Synonyms: decreased neutral trehalase activity during cellular response to nutrient; reduced alpha,alpha-trehalase activity during cellular response to nutrient
Parent terms: is a abnormal alpha,alpha-trehalase activity
